Disease: hyperuricemia
Species: Mus musculus
Database: Alliance of Genome Resources disease annotations
Description: An acquired metabolic disease that has material basis in an abnormally high level of uric acid in the blood.
Identifier: DOID:1920
Synonyms: blood urate raized; uricacidemia
Parent terms: is a acquired metabolic disease; is a Pathologic Processes
Child terms with annotated genes: autosomal dominant tubulointerstitial kidney disease (7); HRPT-related hyperuricemia (1)
Evidence codes: IEA electronic annotation; TAS traceable author statement

Associated genes (16):
- Abcg2 (ATP binding cassette subfamily G member 2 (Junior blood group)): implicated, TAS (Abcg2<tm1Ahs>) PMID:22473008; TAS (Abcg2<em1Omw>) PMID:32488095
- Apoe (apolipoprotein E): implicated via orthology, IEA based on APOE (Hsa)
- Havcr1 (hepatitis A virus cellular receptor 1): marker via orthology, IEA based on HAVCR1 (Hsa)
- Ins1 (insulin I): marker via orthology, IEA based on INS (Hsa)
- Ins2 (insulin II): marker via orthology, IEA based on INS (Hsa)
- Jak2 (Janus kinase 2): implicated via orthology, IEA based on Jak2 (Rno)
- Lcn2 (lipocalin 2): marker via orthology, IEA based on LCN2 (Hsa)
- Slc22a2 (solute carrier family 22 (organic cation transporter), member 2): marker via orthology, IEA based on Slc22a2 (Rno)
- Slc2a9 (solute carrier family 2 (facilitated glucose transporter), member 9): implicated, TAS (Slc2a9<tm1Khm>) PMID:25100214
- Stat3 (signal transducer and activator of transcription 3): implicated via orthology, IEA based on Stat3 (Rno)
- Timd2 (T cell immunoglobulin and mucin domain containing 2): marker via orthology, IEA based on HAVCR1 (Hsa)
- Timd5 (T cell immunoglobulin and mucin domain containing 5): marker via orthology, IEA based on HAVCR1 (Hsa)
- Timd6 (T cell immunoglobulin and mucin domain containing 6): marker via orthology, IEA based on HAVCR1 (Hsa)
- Uox (urate oxidase): implicated, TAS (Uox<tm1Bay>) PMID:8290593; TAS (Uox<em1Cli>) PMID:28729031 | implicated via orthology, IEA based on Uox (Rno), Uro (Dme)
- Urah (urate (5-hydroxyiso-) hydrolase): implicated, TAS (Urah<plt2>) PMID:30383838
- Xdh (xanthine dehydrogenase): implicated via orthology, IEA based on XDH (Hsa), Xdh (Rno)

Further genes annotated to more specific terms (8):
- Ren2 (renin 2 tandem duplication of Ren1)
- Umod (uromodulin)
- Sec61a1 (SEC61 translocon subunit alpha 1)
- Ren1 (renin 1 structural)
- Apoa4 (apolipoprotein A-IV)
- Hprt1 (hypoxanthine phosphoribosyltransferase 1)
- Muc1 (mucin 1, transmembrane)
- Hnf1b (HNF1 homeobox B)
